# medial-most cell body glial cell

Organism: Drosophila melanogaster
Source: FlyBase phenotype annotations (phenotypic class, or the anatomical structure affected)

Cell body glial cell that lies close to the midline of the embryonic/larval ventral nerve cord. It lies between 10-20% along the mediolateral axis, and at approximately 50% along the anterioposterior axis, and flanks the ventral unpaired median (VUM) neuron cluster on the midline. In the early larva, each thoracic hemineuromere has two medial-most cell body glial cells, while each abdominal hemineuromere has one (Ito et al., 1995). It develops from the NB6-4 neuroblast (Beckervordersandforth et al., 2008).

Genes whose perturbation gives this phenotype (4):
- Dr (Drop): Dr<Δ68> PMID:9272951
- pros (prospero): pros<17> PMID:11641232; pros<17> PMID:11412028
- repo (reversed polarity): repo<00692> PMID:7768175; repo<EX52> PMID:7768175; repo<EX84> PMID:7768175
- sim (single-minded): sim<2> (embryonic stage 13) PMID:17457927

Identifier: FBbt:00001299
Synonyms: medial-most cortex glial cell; medial-most cortex-associated glial cell; medialmost cell body glial cell; MM-CBG; VUM support cell; VUM-support cell
Parent terms: is a ectodermal derivative; is a larval VNC cell body glial cell; is a embryonic/larval midline accessory cell
